Organism: Homo sapiens
Source: Probes & Drugs

Targets (6):
- PDE5A (phosphodiesterase 5A): biochemical pActivity 8.22
- PDE1C (phosphodiesterase 1C): biochemical pActivity 6.34
- PDE3B (phosphodiesterase 3B): biochemical pActivity 4.21
- PDE1A (phosphodiesterase 1A): biochemical pActivity 6.34
- PDE1B (phosphodiesterase 1B): biochemical pActivity 6.34
- PDE3A (phosphodiesterase 3A): biochemical pActivity 4.21

Compound: Lodenafil
